# SELUMETINIB

Organism: Homo sapiens
Source: Probes & Drugs

Targets (8):
- CSNK2A2 (casein kinase 2 alpha 2): biochemical pActivity 5.55
- SMC2 (structural maintenance of chromosomes 2): biochemical pActivity 6.68
- SMC1A (structural maintenance of chromosomes 1A): biochemical pActivity 6.44
- MAP2K2 (mitogen-activated protein kinase kinase 2): inhibitor; biochemical pActivity 6.28
- BMP2K (BMP2 inducible kinase): biochemical pActivity 5.79
- AAK1 (AP2 associated kinase 1): biochemical pActivity 5.89
- MAP2K1 (mitogen-activated protein kinase kinase 1): inhibitor, allosteric modulator; biochemical pActivity 7.88; cellular pActivity 5.23; drug target
- EGFR (epidermal growth factor receptor): biochemical pActivity 5.27
